Organism: Homo sapiens
Source: miEAA, NPInter mature

microRNAs (14):
- hsa-miR-509-3p
- hsa-miR-96-3p
- hsa-miR-182-3p
- hsa-miR-1915-3p
- hsa-miR-448
- hsa-miR-1258
- hsa-miR-1271-5p
- hsa-miR-223-3p
- hsa-miR-33a-3p
- hsa-miR-4282
- hsa-miR-139-3p
- hsa-miR-1184
- hsa-miR-1225-3p
- hsa-miR-509-3-5p

microRNA set: RPS23
